microRNA set: STEAP2
Species: Homo sapiens
Database: miEAA, NPInter mature

microRNAs (20):
- hsa-miR-129-1-3p
- hsa-miR-519b-3p
- hsa-miR-518e-3p
- hsa-miR-1910-5p
- hsa-miR-519a-3p
- hsa-miR-522-3p
- hsa-miR-520c-3p
- hsa-miR-548k
- hsa-miR-519c-3p
- hsa-miR-1228-3p
- hsa-miR-517-5p
- hsa-miR-518d-3p
- hsa-miR-590-3p
- hsa-miR-526a-5p
- hsa-miR-342-3p
- hsa-miR-129-2-3p
- hsa-miR-205-3p
- hsa-miR-523-3p
- hsa-miR-518f-3p
- hsa-miR-1229-3p
